# Acral peeling skin syndrome ORPHA:263534

Organism: Homo sapiens
Source: Enrichr library Orphanet Augmented 2021
Set type: genes associated with a disease
Resource: http://www.orphadata.org/

Genes (102):
GNA15, ADGRE2, CAPNS2, DSG3, SPRR1B, RAB44, SLC2A9, ARHGAP30, PSD4, SPRR2E, DHRS9, PTAFR, CTSG, TGM5, KRT5, GPR84, S100A12, CASP1, CARD6, RNASE7, S100A9, SYK, TNNI2, LGALS7B, VAMP8,
IL1B, CD300C, PGLYRP3, CRYBG1, IL18, CLEC5A, SQOR, MNDA, SERPINB8, LIPN, LCE3D, ITGB2, MR1, TASL, DAPP1, WFDC5, LCE3E, TNFSF10, LCE1C, CD86, NMI, PNPLA1, CSTA, SERPINB2, ARHGDIB,
S100A7, NCF2, TYMP, PRRG4, KRT6C, S100A8, HAL, CARD16, SLC37A2, CRCT1, PLEK, LCE1B, NCF1C, SPRR2A, KRT78, RNASE2, CERS3, CLEC12A, FLG2, LIPM, NCF4, TP63, HCAR2, IL1RN, SERPINB13,
ETV6, SPRR2D, HCAR3, TREM1, KRT6A, CASP4, CTSS, IRF5, LIPK, FGR, PGLYRP4, TMEM154, TIFAB, TMEM40, SERPINB12, HCK, SPRR1A, ANKRD22, SLC28A3, SERPINB10, NOD2, TLR2, IVL, KRT6B, PYCARD,
KRT1, ACP3
